poor head control
Homo sapiens, Harmonizome dataset HPO Gene-Disease Associations

Difficulty to maintain correct position of the head while standing or sitting. (Human Phenotype Ontology, HP_0002421)

Link: http://compbio.charite.de/hpoweb/showterm?id=HP:0002421
Set type: phenotype
Association: gene-phenotype associations by mapping disease genes to disease phenotypes
Measurement: association by data aggregation

Genes (12):
SNAP29, FKBP14, TREX1, RARS2, GMPPB, HEXA, POMK, SELENON, DHFR, GM2A, MEGF10, EXOSC3
